microRNA set: AGGCAGC
Species: Gallus gallus
Database: miEAA, miRBase Seed family mature

microRNAs (1):
- gga-miR-1788-3p
